Organism: Mus musculus
Source: MSigDB 2026.2.Mm, Mammalian Phenotype Ontology

Members (22):
- Actb (actin, beta)
- Myo7a (myosin VIIA)
- Pjvk (pejvakin)
- Adgrv1 (adhesion G protein-coupled receptor V1)
- Pou4f3 (POU domain, class 4, transcription factor 3)
- Cdh23 (cadherin related 23 (otocadherin))
- Pcdh15 (protocadherin 15)
- Baiap2l2 (BAI1-associated protein 2-like 2)
- Tshr (thyroid stimulating hormone receptor)
- Cib2 (calcium and integrin binding family member 2)
- Whrn (whirlin)
- Crmp1 (collapsin response mediator protein 1)
- Tprn (taperin)
- Cldn9 (claudin 9)
- Actg1 (actin, gamma, cytoplasmic 1)
- Eya1 (EYA transcriptional coactivator and phosphatase 1)
- Fscn2 (fascin actin-bundling protein 2)
- Pdzd7 (PDZ domain containing 7)
- Espnl (espin-like)
- Atoh1 (atonal bHLH transcription factor 1)
- Plscr5 (phospholipid scramblase family, member 5)
- Myo6 (myosin VI)

Gene list: MP_DECREASED_OUTER_HAIR_CELL_STEREOCILIA_NUMBER
decreased number (or less than the expected 100 or so) of the nonmotile, actin-filled specialized microvilli (stereocilia) normally arrayed on cochlear outer hair cells
Exact source: MP:0004529
